GO term: 5'-3' exonuclease activity
Species: Sus scrofa
Database: Gene Ontology annotations
Description: Catalysis of the hydrolysis of ester linkages within nucleic acids by removing nucleotide residues from the 5' end.
Identifier: GO:0008409
Parent terms: is a exonuclease activity
Child terms with annotated genes: 5'-3' RNA exonuclease activity (4); 5'-3' DNA exonuclease activity (8)
Aspect: molecular function
Evidence codes: IBA biological aspect of ancestor; IEA electronic annotation

Genes annotated directly (3):
- EXOG (exo/endonuclease G): enables, IBA; IEA
- FEN1 (flap structure-specific endonuclease 1): enables, IBA; IEA
- TRIR (telomerase RNA component interacting RNase): enables, IEA; IBA

Genes annotated directly: enables, IEA (5):
DCLRE1B, DCLRE1C, FAN1, XRN1, XRN2

Further genes annotated to more specific terms (7):
PLD4, EXO1, EXO5, DCP2, PLD3, MGME1, DCLRE1A
